Organism: Candida albicans SC5314
Source: Gene Ontology annotations
Aspect: molecular function
Evidence codes: IBA biological aspect of ancestor

Genes annotated directly (1):
- CPP1: enables, IBA

GO term: protein tyrosine/threonine phosphatase activity
Catalysis of the reactions: protein threonine phosphate + H2O = protein threonine + phosphate; and protein tyrosine phosphate + H2O = protein tyrosine + phosphate.
Identifier: GO:0008330
Parent terms: is a phosphoprotein phosphatase activity
